Relations of Homo sapiens PHF5A in curated interaction databases, through Pathway Commons

PHF5A interacts with AATF (BioGRID) [PMID 31363146]; ACTC1 (BioGRID) [PMID 30890647]; AGO1 (IntAct) [PMID 17932509]; API5 (BioGRID) [PMID 27684187]; ARMC7 (IntAct) [PMID 33509932]; ATRIP (IntAct/BioGRID) [PMID 24981860]; AURKA (BioGRID) [PMID 32989298]; BIRC3 (BioGRID) [PMID 30948266]; BMI1 (BioGRID) [PMID 24457600]; BRD4 (BioGRID) [PMID 32416067]; BUD13 (IntAct) [PMID 33509932]; CCDC97 (IntAct/BioGRID) [PMID 24981860, 33961781]; CD2BP2 (BioGRID) [PMID 28561026]; CDC5L (IntAct) [PMID 33509932]; CDC73 (BioGRID) [PMID 24981860]; CHD4 (BioGRID) [PMID 32228507]; CHERP (BioGRID/HPRD) [PMID 12234937, 33961781, 35831314]; CHST15 (IntAct/BioGRID) [PMID 26496610]; COMMD6 (BioGRID) [PMID 35271311]; COPA (BioGRID) [PMID 35831314]; COPG1 (BioGRID) [PMID 35831314]; CPSF6 (BioGRID) [PMID 35271311]; CRIPT (IntAct) [PMID 33509932]; CRNKL1 (IntAct) [PMID 33509932]; CSNK1A1 (IntAct/BioGRID) [PMID 32707033].
PHF5A interacts with CWC15 (IntAct) [PMID 33509932]; CWC22 (IntAct) [PMID 33509932]; CWC27 (IntAct) [PMID 33509932]; DDX23 (BioGRID) [PMID 22939629]; DDX42 (BioGRID/HPRD) [PMID 12234937, 33961781, 35831314]; DDX46 (BioGRID) [PMID 35831314]; DHX15 (BioGRID/HPRD) [PMID 12234937, 35831314]; DHX16 (IntAct) [PMID 33509932]; DHX8 (BioGRID) [PMID 22939629]; DMWD (IntAct) [PMID 32814053]; DNAJC8 (BioGRID/HPRD) [PMID 12234937, 35831314]; EFTUD2 (IntAct) [PMID 33509932]; ELP1 (BioGRID) [PMID 35831314]; EMC2 (IntAct/BioGRID) [PMID 26496610]; EZH2 (BioGRID) [PMID 24457600, 27634302]; FOXA1 (BioGRID) [PMID 30572598]; FOXB1 (IntAct/BioGRID) [PMID 21988832]; FZR1 (BioGRID) [PMID 33306668]; G3BP1 (BioGRID) [PMID 35831314]; GPATCH11 (BioGRID) [PMID 33961781]; GPKOW (IntAct) [PMID 33509932]; GTSE1 (BioGRID) [PMID 34133714]; H3C1 (BioGRID) [PMID 26527279]; H3C10 (BioGRID) [PMID 26527279]; H3C11 (BioGRID) [PMID 26527279].
PHF5A interacts with H3C12 (BioGRID) [PMID 26527279]; H3C2 (BioGRID) [PMID 26527279]; H3C3 (BioGRID) [PMID 26527279]; H3C4 (BioGRID) [PMID 26527279]; H3C6 (BioGRID) [PMID 26527279]; H3C7 (BioGRID) [PMID 26527279]; H3C8 (BioGRID) [PMID 26527279]; H4C1 (BioGRID) [PMID 30804502]; H4C11 (BioGRID) [PMID 30804502]; H4C12 (BioGRID) [PMID 30804502]; H4C13 (BioGRID) [PMID 30804502]; H4C14 (BioGRID) [PMID 30804502]; H4C15 (BioGRID) [PMID 30804502]; H4C16 (BioGRID) [PMID 30804502]; H4C2 (BioGRID) [PMID 30804502]; H4C3 (BioGRID) [PMID 30804502]; H4C4 (BioGRID) [PMID 30804502]; H4C5 (BioGRID) [PMID 30804502]; H4C6 (BioGRID) [PMID 30804502]; H4C8 (BioGRID) [PMID 30804502]; H4C9 (BioGRID) [PMID 30804502]; HASPIN (IntAct/BioGRID) [PMID 32707033]; HBS1L (HPRD) [PMID 12234937]; HDAC4 (BioGRID) [PMID 27684187]; HEXIM1 (BioGRID) [PMID 29845934].
PHF5A interacts with HMG20B (BioGRID) [PMID 35831314]; HNF4A (BIND) [PMID 14988562]; HNRNPA1 (BioGRID) [PMID 22939629]; HSPD1 (BioGRID/HPRD) [PMID 12234937, 35831314]; HTATSF1 (BioGRID) [PMID 33961781]; IFITM3 (HPRD) [PMID 12234937]; KIF1B (IntAct) [PMID 32814053]; KRAS (BioGRID) [PMID 27684187]; LATS1 (BioGRID) [PMID 35941108]; LINC-PINT (IntAct) [PMID 30367041]; MATR3 (BioGRID) [PMID 35831314]; MCM2 (BioGRID) [PMID 25963833]; MCM7 (BioGRID) [PMID 35831314]; MYC (BioGRID) [PMID 35013218]; MYCN (BioGRID) [PMID 35013218]; NBR1 (BioGRID) [PMID 33545068]; NCL (BioGRID) [PMID 22939629]; NR2C2 (BioGRID) [PMID 30463901]; NR3C1 (BioGRID) [PMID 31182584]; NRG1 (HPRD) [PMID 12234937]; NUP153 (IntAct/BioGRID) [PMID 24981860]; NUPR1 (BioGRID) [PMID 32780723]; ODF2 (IntAct) [PMID 35709258]; OGFOD1 (BioGRID) [PMID 35831314]; PAGE4 (BioGRID) [PMID 32698014].
PHF5A interacts with PCBP4 (BioGRID) [PMID 33961781]; PDCD7 (BioGRID) [PMID 33961781]; PDHA1 (IntAct/BioGRID) [PMID 29128334]; PFDN4 (BioGRID) [PMID 24981860]; PFDN5 (BioGRID) [PMID 24981860]; PLEKHA4 (BioGRID) [PMID 31091453]; PLRG1 (IntAct) [PMID 33509932]; PPIL2 (IntAct) [PMID 33509932]; PPP2R2D (IntAct/BioGRID) [PMID 28330616]; PPP3CB (IntAct/BioGRID) [PMID 26496610]; PPP4R2 (IntAct/BioGRID) [PMID 28330616]; PRKRIP1 (BioGRID) [PMID 35831314]; PRPF31 (IntAct/BioGRID) [PMID 22365833, 22939629]; PRPF6 (BioGRID) [PMID 34133714]; PRPF8 (IntAct/BioGRID) [PMID 33509932, 35831314]; PRPS1 (IntAct) [PMID 32814053]; PTBP3 (IntAct) [PMID 22575643]; PTPN12 (IntAct/BioGRID) [PMID 31980649]; PUF60 (BioGRID) [PMID 35831314]; PYHIN1 (BioGRID) [PMID 28077445]; RAD18 (BioGRID) [PMID 31076518]; RAF1 (BioGRID) [PMID 36244648]; RBM17 (BioGRID/HPRD) [PMID 12234937, 35831314]; RBM25 (BioGRID) [PMID 22939629]; RBM39 (BioGRID) [PMID 35271311].
PHF5A interacts with RBM48 (IntAct) [PMID 33509932]; RBM7 (BioGRID) [PMID 33961781]; RBMX2 (IntAct) [PMID 33509932]; RNF113A (IntAct) [PMID 33509932]; RNF2 (BioGRID) [PMID 24457600]; RNPC3 (BioGRID) [PMID 33961781]; RNU11 (BioGRID) [PMID 15146077]; RNU12 (BioGRID) [PMID 15146077]; ROCK2 (IntAct/BioGRID) [PMID 32707033]; S100A10 (BioGRID) [PMID 22939629]; S100P (BioGRID) [PMID 33961781]; SCNM1 (IntAct) [PMID 33509932]; SETD1A (BioGRID) [PMID 31076518]; SF3A1 (IntAct/BioGRID/HPRD) [PMID 12234937, 24981860, 33961781, 35831314]; SF3A2 (IntAct/BioGRID/HPRD) [PMID 12234937, 17332742, 24981860, 33961781, 35831314]; SF3A3 (IntAct/BioGRID) [PMID 24981860, 33961781, 35831314]; SF3B1 (IntAct/BioGRID/HPRD) [PMID 12234937, 22939629, 24981860, 26344197, 27720643, 28541300 and 4 more]; SF3B2 (IntAct/BioGRID) [PMID 22939629, 24981860, 33509932, 33961781, 35831314]; SF3B3 (IntAct/BioGRID/HPRD) [PMID 12234937, 22939629, 24981860, 26344197, 27720643, 33509932 and 2 more]; SF3B4 (IntAct/BioGRID/HPRD) [PMID 12234937, 22939629, 24981860, 26344197, 33509932, 33961781 and 1 more]; SF3B5 (IntAct/BioGRID/HPRD) [PMID 12234937, 22939629, 24981860, 33509932, 33961781, 35831314]; SF3B6 (IntAct/BioGRID/HPRD) [PMID 12234937, 22939629, 24981860, 27720643, 33509932, 33961781 and 1 more]; SFPQ (BioGRID) [PMID 22939629]; SKIC2 (BioGRID) [PMID 24981860]; SKIC3 (BioGRID) [PMID 24981860].
PHF5A interacts with SKIC8 (IntAct/BioGRID) [PMID 24981860, 33961781]; SLC16A11 (IntAct) [PMID 28666119]; SLC4A1AP (IntAct/BioGRID) [PMID 24981860, 33961781]; SMC3 (BioGRID) [PMID 35831314]; SMNDC1 (BioGRID/HPRD) [PMID 12234937, 35831314]; SNIP1 (IntAct/BioGRID) [PMID 30404004, 33509932]; SNRNP200 (IntAct) [PMID 33509932]; SNRNP25 (BioGRID) [PMID 33961781]; SNRNP35 (BioGRID) [PMID 33961781]; SNRNP40 (IntAct) [PMID 33509932]; SNRNP48 (BioGRID) [PMID 33961781]; SNRNP70 (BioGRID) [PMID 29802200]; SNRPA1 (IntAct/BioGRID/HPRD) [PMID 12234937, 22939629, 24981860, 33961781, 35831314]; SNRPB (IntAct/BioGRID/HPRD) [PMID 12234937, 33509932, 33961781, 35831314]; SNRPB2 (IntAct/BioGRID/HPRD) [PMID 12234937, 22939629, 24981860, 33961781, 35831314]; SNRPD1 (IntAct/BioGRID/HPRD) [PMID 12234937, 33509932, 35831314]; SNRPD2 (IntAct/BioGRID/HPRD) [PMID 12234937, 33509932, 33961781, 35831314]; SNRPD3 (IntAct/BioGRID/HPRD) [PMID 12234937, 33509932, 35831314]; SNRPE (IntAct/BioGRID/HPRD) [PMID 12234937, 33509932, 35831314]; SNRPF (IntAct) [PMID 33509932]; SNRPG (IntAct/BioGRID/HPRD) [PMID 12234937, 33509932, 33961781]; SNW1 (IntAct) [PMID 33509932]; SP110 (BioGRID) [PMID 31753913]; SPRED1 (IntAct) [PMID 32814053]; SRPK1 (IntAct/BioGRID) [PMID 32707033, 35831314].
PHF5A interacts with SRPK2 (IntAct/BioGRID) [PMID 32707033]; SRPK3 (IntAct/BioGRID) [PMID 23602568, 32707033]; SRRM1 (IntAct) [PMID 33509932]; SRRM2 (IntAct) [PMID 33509932]; SRSF1 (BioGRID/HPRD) [PMID 12234937, 35831314]; SUGP1 (BioGRID) [PMID 33961781]; SUMO2 (BioGRID) [PMID 19394292]; SUZ12 (BioGRID) [PMID 24457600]; TAX1BP1 (BioGRID) [PMID 33545068]; TOLLIP (BioGRID) [PMID 33545068]; TRAP1 (BioGRID/HPRD) [PMID 12234937, 35831314]; TTC33 (IntAct/BioGRID) [PMID 24981860, 33961781]; U2AF2 (BioGRID) [PMID 27720643, 35831314]; U2SURP (BioGRID/HPRD) [PMID 12234937, 33961781, 35831314]; UBQLN2 (BioGRID) [PMID 33277362]; UFL1 (BioGRID) [PMID 32807901]; ULK1 (IntAct/BioGRID) [PMID 32707033]; VCAM1 (IntAct) [PMID 22623428]; VPS26C (BioGRID) [PMID 33961781]; VPS35L (BioGRID) [PMID 33961781]; WFS1 (IntAct) [PMID 32814053]; YAF2 (BioGRID) [PMID 27684187]; YBX1 (BioGRID) [PMID 22939629, 35831314]; ZBTB2 (BioGRID) [PMID 33301849]; ZC3H18 (IntAct/BioGRID) [PMID 29298432].
PHF5A interacts with ZCRB1 (BioGRID) [PMID 33961781]; ZDHHC17 (IntAct/BioGRID) [PMID 24705354]; ZMAT5 (BioGRID) [PMID 33961781]; ZRANB1 (BioGRID) [PMID 35944360]; ZRSR2 (BioGRID) [PMID 33961781].
PHF5A is in a complex with BUD13 (IntAct) [PMID 14681455, 30765414, 31744343]; CHERP (CORUM) [PMID 12234937]; DDX42 (CORUM) [PMID 12234937]; DDX46 (IntAct/CORUM) [PMID 12234937, 14681455, 30765414, 31744343]; DHX15 (CORUM) [PMID 12234937]; DNAJC8 (CORUM) [PMID 12234937]; HMG20B (CORUM) [PMID 12234937]; HSPD1 (CORUM) [PMID 12234937]; HTATSF1 (IntAct) [PMID 14681455, 30765414, 31744343]; PUF60 (CORUM) [PMID 12234937]; RBM17 (CORUM) [PMID 12234937]; RBMX2 (IntAct) [PMID 14681455, 30765414, 31744343]; SF3A1 (IntAct/CORUM) [PMID 12234937, 14681455, 30765414, 31744343]; SF3A2 (IntAct/CORUM) [PMID 12234937, 14681455, 30765414, 31744343]; SF3A3 (IntAct/CORUM) [PMID 12234937, 14681455, 30765414, 31744343]; SF3B1 (IntAct/CORUM) [PMID 12234937, 14681455, 27720643, 30765414, 31744343, 32140746]; SF3B2 (IntAct/CORUM) [PMID 12234937, 14681455, 27720643, 30765414, 31744343, 32140746]; SF3B3 (IntAct/CORUM) [PMID 12234937, 14681455, 27720643, 30765414, 31744343, 32140746]; SF3B4 (IntAct/CORUM) [PMID 12234937, 14681455, 27720643, 30765414, 31744343, 32140746]; SF3B5 (IntAct/CORUM) [PMID 12234937, 14681455, 27720643, 30765414, 31744343, 32140746]; SF3B6 (IntAct/CORUM) [PMID 12234937, 14681455, 27720643, 30765414, 31744343, 32140746]; SMNDC1 (CORUM) [PMID 12234937]; SNIP1 (IntAct) [PMID 14681455, 30765414, 31744343]; SNRPA1 (IntAct/CORUM) [PMID 12234937, 14681455, 30765414, 31744343]; SNRPB (IntAct/CORUM) [PMID 12234937, 14681455, 30765414, 31744343].
PHF5A is in a complex with SNRPB2 (IntAct/CORUM) [PMID 12234937, 14681455, 30765414, 31744343]; SNRPD1 (IntAct/CORUM) [PMID 12234937, 14681455, 30765414, 31744343]; SNRPD2 (IntAct/CORUM) [PMID 12234937, 14681455, 30765414, 31744343]; SNRPD3 (IntAct/CORUM) [PMID 12234937, 14681455, 30765414, 31744343]; SNRPE (IntAct/CORUM) [PMID 12234937, 14681455, 30765414, 31744343]; SNRPF (IntAct/CORUM) [PMID 12234937, 14681455, 30765414, 31744343]; SNRPG (IntAct/CORUM) [PMID 12234937, 14681455, 30765414, 31744343]; SRSF1 (CORUM) [PMID 12234937]; TRAP1 (CORUM) [PMID 12234937]; U2AF1 (CORUM) [PMID 12234937]; U2AF2 (CORUM) [PMID 12234937]; U2SURP (CORUM) [PMID 12234937].